Organism: Homo sapiens
Source: Harmonizome dataset Pathway Commons Protein-Protein Interactions
Set type: interacting protein
Association: protein-protein associations from low-throughput or high-throughput protein-protein interaction data
Measurement: association by data aggregation

Genes (855):
ABI1, ABLIM1, ABR, ACAP2, ACOT11, ACSF2, ACTN4, ADAM10, ADRM1, AGAP3, AGK, AHCYL1, AHNAK, AIDA, AKT1S1, AMPD2, ANAPC7, ANKFY1, ANKRD11, ANXA1, ANXA11, ANXA2, ANXA3, ANXA4, ANXA5,
ANXA6, ANXA7, ANXA9, AP1G1, AP1M2, AP1S1, AP2A1, AP2A2, AP2B1, AP2M1, AP3B1, AP3D1, AP3M1, AP3S1, APPL2, ARAF, ARAP1, ARAP3, ARCN1, ARF1, ARF4, ARF6, ARFGEF1, ARFGEF2, ARFRP1,
ARHGAP1, ARHGAP17, ARHGAP18, ARHGAP35, ARHGAP8, ARHGEF1, ARHGEF10L, ARHGEF2, ARHGEF26, ARL1, ARL15, ARL2, ARL5A, ARL6IP1, ARL8A, ARL8B, ARR3, ARRB1, ASAH1, ASAP1, ASPSCR1, ATG3, ATG5, ATG7, ATM,
ATP6V0C, ATP6V0D1, ATP6V1A, ATP6V1B2, ATP6V1C1, ATP6V1C2, ATP6V1D, ATP6V1E1, ATP6V1G1, ATP6V1H, ATR, BAD, BAIAP2, BAZ1A, BAZ1B, BCAP29, BCAP31, BCCIP, BET1, BIN1, BLOC1S1, BLOC1S2, BLOC1S4, BLOC1S5, BLOC1S6,
BLTP3B, BNIP1, BRAF, CAB39, CACYBP, CADPS2, CALM1, CALR, CAMKK1, CANX, CASK, CBL, CCDC50, CCDC6, CCND1, CD79B, CDC23, CDC25C, CDC42, CDC42BPB, CDC42BPG, CDC42EP1, CDC42SE2, CDC5L, CDIPT,
CDK1, CDK11A, CDK16, CDK17, CDK18, CDK4, CDK5, CENPV, CEP170, CEP170B, CFL1, CHD3, CHD4, CHEK1, CHMP1A, CHMP1B, CHMP2A, CHMP5, CHMP6, CHP1, CIB1, CISD2, CKAP5, CLASP1, CLASP2,
CLCN7, CLN5, CLPB, CLTA, CLTC, CNN2, CNPY3, COG3, COG4, COG5, COMMD3, COPB1, COPB2, COPE, COPG1, COPZ1, CPLX1, CPNE1, CPNE3, CRTC2, CRTC3, CSNK1A1, CSNK1D, CSNK2A2, CTNNB1,
CTNND1, CTSA, CUX1, CXCR4, CYFIP2, CYLD, DCTN2, DCTN3, DDX6, DENND1A, DENND4A, DENND4C, DGKK, DGKQ, DIAPH1, DIDO1, DMTN, DNM1L, DNM2, DNMBP, DOCK1, DOCK11, DOCK5, DOCK6, DOP1B,
DST, DTNBP1, DTX3L, DUSP3, DYNC1H1, DYNC1I2, DYNC1LI1, DYNC1LI2, DYNLL1, DYNLRB1, E2F1, ECSIT, EDC3, EGFR, EHD1, EHD4, EIF2B1, EIF2B2, EIF2B3, EIF2B4, EIF2B5, EIF2D, EIF4E2, ELMO3, EPB41L2,
EPB41L3, EPB41L5, EPHA2, EPHB2, EPS15, EPS8, EPS8L2, EPS8L3, ERBB3, ERBIN, ERGIC1, ERGIC2, ERGIC3, ERLIN1, ERLIN2, EXO1, EXOC1, EXOC2, EXOC3, EXOC4, EXOC5, EXOC6, EXOC7, EXOC8, EXPH5,
FERMT1, FGD3, FGD4, FIG4, FLII, FLNB, FLOT1, FNBP1L, FOXO3, FRMPD3, GAA, GADD45GIP1, GALC, GAPVD1, GARRE1, GBA1, GBF1, GDI2, GIGYF1, GIGYF2, GLYR1, GM2A, GNA11, GNAI1, GNAI2,
GNAI3, GNAQ, GNAS, GNB1, GOLGA7, GOLIM4, GOLPH3, GOLPH3L, GOLT1B, GOPC, GOSR1, GOSR2, GPRC5A, GRB2, GRIP1, GRIPAP1, GRTP1, GSK3B, GTPBP1, HARS1, HAUS1, HAUS3, HAX1, HCFC1, HDAC4,
HDAC5, HDAC7, HGS, HIP1, HIP1R, HLA-B, HLA-C, HNF4A, HOOK1, HOOK2, HSPA1B, HTT, IGBP1, ILK, ILKAP, IPCEF1, IQGAP1, IQGAP2, IQGAP3, IRF9, IRS2, IRS4, IST1, ITCH, ITPK1,
JAK1, JAK2, JAK3, KHDRBS1, KIAA0930, KIAA1671, KIF11, KIF1A, KIF1B, KIF1C, KIF20B, KIF2A, KIF4A, KIF5B, KIFC1, KLC1, KLC2, KLC4, KNTC1, KSR1, LAMP1, LAMP2, LAMTOR3, LANCL1, LARP1,
LCP2, LEMD3, LGMN, LGR5, LIMA1, LIN7C, LMO7, LRBA, LRCH4, LRP10, LSG1, LUZP1, LYN, MAD2L1, MAP1S, MAP2K1, MAP2K2, MAP2K3, MAP2K4, MAP3K2, MAPK1, MAPK13, MAPK14, MAPK3, MAPK7,
MAPK8, MAPK8IP3, MAPKAPK2, MAPKAPK3, MAPRE1, MARK1, MARK2, MARK3, MAST2, MAX, MCM2, MED28, MOB1B, MON2, MOSPD2, MTMR12, MTOR, MTREX, MVB12A, MVP, MYH9, MYO6, MYO7B, MYOF, NAAA,
NADK, NAGLU, NAPA, NAPG, NAV1, NCAPG, NCKAP1, NCKIPSD, NCSTN, NEDD1, NEK6, NEK9, NELFA, NELFB, NEU1, NF1, NF2, NIBAN2, NKIRAS2, NRAS, NRBP1, NSF, NSMCE3, NUDC, NUP50,
OSBP, OSBPL10, OSBPL11, OSBPL3, OSBPL8, OXSR1, PACSIN2, PAK4, PARP8, PCTP, PCYOX1, PDCD4, PDCD6, PDCD6IP, PDS5A, PDS5B, PDZD8, PFKFB2, PGAM5, PHB1, PHB2, PHLDA2, PHLDA3, PHLDB2, PI4KB,
PICK1, PIK3C2A, PIK3C2B, PIK3R1, PIK3R4, PIN1, PIR, PITPNA, PITPNB, PITPNM1, PJA1, PKN2, PKP2, PLA2G4A, PLA2G4B, PLEC, PLEK2, PLEKHA1, PLEKHA2, PLEKHA5, PLEKHA7, PLEKHF2, PLEKHG3, PLEKHH1, PLIN3,
PLS1, PMF1, PPFIA1, PPFIBP1, PPM1A, PPM1B, PPM1G, PPM1H, PPP1CA, PPP1CB, PPP1CC, PPP1R7, PPP1R9B, PPP2CA, PPP2R1B, PPP2R2A, PPP2R5D, PPP4R3A, PPP5C, PPT1, PRAF2, PRDX5, PRKAA1, PRKAB1, PRKAG1,
PRKAR2A, PRKCD, PRKDC, PSAP, PSEN1, PTK2, PTK2B, PTP4A1, PTPN1, PTPN13, PTPN14, PTPN6, PTPN9, PUM1, R3HDM1, R3HDM2, RAB10, RAB11B, RAB11FIP1, RAB11FIP2, RAB13, RAB14, RAB17, RAB18, RAB19,
RAB1A, RAB1B, RAB20, RAB21, RAB23, RAB25, RAB2A, RAB33B, RAB35, RAB3GAP1, RAB3GAP2, RAB43, RAB5A, RAB5B, RAB5C, RAB6A, RAB7A, RAB8A, RAB9A, RABAC1, RABEP1, RABL2A, RABL3, RABL6, RAC1,
RACGAP1, RACK1, RAF1, RALA, RALB, RALGPS2, RAN, RANBP1, RANBP17, RANGAP1, RAP1A, RAP1GDS1, RAP2B, RAPGEF4, RAPGEF6, RASAL2, RASL11A, RB1, RBX1, REEP4, REPS1, RFFL, RHEB, RHOA, RHOF,
RHOG, RHOT1, RHOT2, RIC8A, RICTOR, RIF1, RIMS1, RIN1, RINT1, RMND1, ROCK1, RPS6KA1, RPS6KA3, RPS6KA4, RPS6KA5, RRAS, RRAS2, RSF1, RSU1, RTKN, RTN3, RUFY1, S100A11, SACK1B, SACM1L,
SAMD4A, SAMD4B, SAR1A, SCAMP1, SCAMP2, SCAMP3, SCAMP4, SCARB2, SCFD1, SCFD2, SCP2, SCYL1, SDF4, SEC22B, SEC23A, SEC31A, SEC61A1, SEC61B, SEC61G, SEL1L, SELENBP1, SEPTIN10, SEPTIN11, SEPTIN14, SEPTIN2,
SEPTIN7, SEPTIN8, SEPTIN9, SERPINH1, SFT2D2, SFT2D3, SGK3, SH2D3A, SH3BP1, SH3GL2, SH3GLB1, SH3GLB2, SH3KBP1, SH3PXD2A, SH3RF1, SH3RF3, SHB, SHD, SHKBP1, SHROOM3, SIGMAR1, SIPA1L3, SKP1, SLC25A33, SLC30A9,
SMAD2, SMAD4, SMC1A, SMC2, SMC3, SMC4, SNAP23, SNAP29, SNAPIN, SNF8, SNPH, SNTA1, SNTB2, SNX1, SNX12, SNX13, SNX14, SNX15, SNX17, SNX2, SNX27, SNX3, SNX4, SNX5, SNX6,
SNX7, SNX8, SNX9, SORBS1, SORBS2, SORT1, SPC25, SPECC1L, SPTBN1, SRGAP2, STAG1, STAM2, STAMBP, STAMBPL1, STARD10, STARD5, STARD7, STAT1, STAT3, STAT5A, STAT5B, STAT6, STEAP3, STK3, STK38,
STK39, STMN2, STOML2, STUB1, STX12, STX16, STX17, STX18, STX3, STX4, STX5, STX7, STXBP2, STXBP3, SULT1A1, SWAP70, SYK, SYNE2, SYNJ2BP, TAF1, TAGLN2, TANC2, TAOK1, TAOK3, TAP1,
TAP2, TBC1D1, TBC1D10B, TBC1D15, TBC1D17, TBC1D22A, TBC1D22B, TBC1D4, TBC1D5, TBC1D9B, TBCK, TEC, TELO2, TFRC, TGFBRAP1, THADA, TIMM8A, TJP1, TJP2, TLN1, TLN2, TM9SF1, TMED1, TMED10, TNFAIP8,
TNK1, TOM1, TP53BP2, TPD52L1, TPM2, TPX2, TRAPPC3, TRAPPC4, TRAPPC5, TRIM24, TRIM28, TRIM32, TRIM54, TRIM55, TRIM63, TRRAP, TSC1, TSC2, TSG101, TTC19, TTC28, TTI1, TUBGCP2, TXLNA, TXLNG,
UBA52, UBC, UBE4B, UBQLN2, UBQLN4, UCHL3, UHRF1, ULK3, UNC93B1, UNK, URGCP, USE1, USH1C, USO1, USP15, USP28, USP34, USP54, USP8, USP9X, VAC14, VAMP3, VAMP7, VAMP8, VAPA,
VAPB, VASP, VAV2, VIPAS39, VPS11, VPS16, VPS18, VPS25, VPS26A, VPS28, VPS29, VPS33A, VPS33B, VPS35, VPS36, VPS37B, VPS39, VPS45, VPS4A, VPS4B, VPS51, VPS52, VRK1, VTA1, VTI1A,
WASF2, WASH2P, WASHC2A, WASHC4, WASHC5, WASL, WDFY1, WDFY3, WLS, WNK1, XPO4, XPO7, XPOT, YIF1A, YKT6, YWHAB, YWHAE, YWHAG, YWHAH, YWHAQ, YWHAZ, ZCCHC8, ZFP36L2, ZFPL1, ZFYVE1,
ZNRD2, ZRANB2, ZW10, ZWILCH, ZWINT

Gene set: STAM
signal transducing adaptor molecule (SH3 domain and ITAM motif) 1. This gene encodes a member of the signal-transducing adaptor molecule family. These proteins mediate downstream signaling of cytokine receptors and also play a role in ER to Golgi trafficking by interacting with the coat protein II complex. The encoded protein also associates with hepatocyte growth factor-regulated substrate to form the endosomal sorting complex required for transport-0 (ESCRT-0), which sorts ubiquitinated membrane proteins to the ESCRT-1 complex for lysosomal degradation. Alternatively spliced transcript variants have been observed for this gene. [provided by RefSeq, Feb 2011] (NCBI Entrez Gene Database, 8027)
Link: http://www.ncbi.nlm.nih.gov/gene/8027
